Organism: Drosophila melanogaster
Source: TransmiR v3, ChIP-seq

Level 1: binding at a predicted promoter (1):
dme-mir-10404

Transcription factor: lmd (lame duck)
